Organism: Homo sapiens
Source: Harmonizome dataset HMDB Metabolites of Enzymes
Set type: metabolite
Association: protein-metabolite associations by manual literature curation
Measurement: association by literature curation

Genes (34):
- APOA1 (apolipoprotein A1)
- APOA4 (apolipoprotein A4)
- APOA5 (apolipoprotein A5)
- APOB (apolipoprotein B)
- APOC3 (apolipoprotein C3)
- APOE (apolipoprotein E)
- CD36 (CD36 molecule (CD36 blood group))
- CEL (carboxyl ester lipase)
- CES1 (carboxylesterase 1)
- CETP (cholesteryl ester transfer protein)
- CPT1A (carnitine palmitoyltransferase 1A)
- CPT1B (carnitine palmitoyltransferase 1B)
- CPT2 (carnitine palmitoyltransferase 2)
- DGAT1 (diacylglycerol O-acyltransferase 1)
- DGAT2 (diacylglycerol O-acyltransferase 2)
- LIPA (lipase A, lysosomal acid type)
- LIPC (lipase C, hepatic type)
- LIPE (lipase E, hormone sensitive type)
- LIPF (lipase F, gastric type)
- LIPG (lipase G, endothelial type)
- LPL (lipoprotein lipase)
- MGLL (monoglyceride lipase)
- MOGAT1 (monoacylglycerol O-acyltransferase 1)
- MOGAT2 (monoacylglycerol O-acyltransferase 2)
- MOGAT3 (monoacylglycerol O-acyltransferase 3)
- MTTP (microsomal triglyceride transfer protein)
- P4HB (prolyl 4-hydroxylase subunit beta)
- PLB1 (phospholipase B1)
- PNLIP (pancreatic lipase)
- PNLIPRP1 (pancreatic lipase related protein 1)
- PNLIPRP2 (pancreatic lipase related protein 2 (gene/pseudogene))
- PNPLA3 (patatin like domain 3, 1-acylglycerol-3-phosphate O-acyltransferase)
- PNPLA4 (patatin like domain 4, phospholipase and triacylglycerol lipase)
- SLC27A1 (solute carrier family 27 member 1)

Set: TG(16:1(9Z)/20:3(5Z,8Z,11Z)/18:4(6Z,9Z,12Z,15Z))
Link: http://www.hmdb.ca/metabolites/HMDB48693
